Organism: Homo sapiens
Source: Harmonizome dataset HPO Gene-Disease Associations
Set type: phenotype
Association: gene-phenotype associations by mapping disease genes to disease phenotypes
Measurement: association by data aggregation

Genes (45):
SMC3, LTBP4, NPHS1, EHMT1, TFAP2A, TSPYL1, SALL1, PIGN, ORC4, DHCR7, POLG2, SEC23A, ORC1, FBXL4, ABCD4, FOXG1, SHANK3, RAD21, SLC35A2, MID1, CHMP1A, HDAC8, CDKL5, TECPR2, ASXL1,
ATRX, NALCN, MECP2, NRXN1, DDC, ELP1, SLC19A2, SKI, WNK1, BRAF, MCEE, PYCR1, CDC6, ARNT2, TCF4, NIPBL, AMER1, DDOST, SLC6A3, NEXMIF

Gene list: gastroesophageal reflux
Retrograde flow of gastric juice (GASTRIC ACID) and/or duodenal contents (BILE ACIDS; PANCREATIC JUICE) into the distal ESOPHAGUS, commonly due to incompetence of the LOWER ESOPHAGEAL SPHINCTER. (Experimental Factor Ontology, EFO_0003948)
Link: http://compbio.charite.de/hpoweb/showterm?id=HP:0002020
